Organism: Saccharomyces cerevisiae
Source: YeastEnrichr library GO Biological Process 2018
Set type: genes annotated to a Gene Ontology biological process

Genes (14):
ATG34 BLM10 ATG19 JSN1 SGF29 CDC7 SEH1 YPT6 ARL1 ATG8 WTM2 RPT2 TRS33 PAC11

Gene list: protein complex localization (GO:0031503)
